Organism: Caenorhabditis elegans
Source: WormEnrichr library GO Biological Process 2018
Set type: genes annotated to a Gene Ontology biological process

Genes (12):
cebp-1 dlk-1 mak-2 mek-1 mkk-4 mlk-1 pmk-3 rig-6 unc-5 unc-53 unc-73 zag-1

Gene set: positive regulation of axon extension (GO:0045773)
